Organism: Danio rerio
Source: ZFIN single-gene phenotypes, by affected structure or process
Aspect: zebrafish anatomy

Genes whose perturbation gives this phenotype (15):
- col1a1b (collagen, type I, alpha 1b): (morphology) col1a1b<sa12931/sa12931> ZDB-PUB-180808-7; (morphology) col1a1b<dmh29/+> ZDB-PUB-180808-7; (decreased thickness) col1a1b<dmh29/+> ZDB-PUB-180808-7
- sp7 (Sp7 transcription factor): (fibrous joint morphology) sp7<hu2790/hu2790> ZDB-PUB-160320-10; (morphology) sp7<hu2790/hu2790>; zf259Tg ZDB-PUB-160320-10; (bone element irregularly shaped) sp7<hu2790/hu2790>; zf259Tg ZDB-PUB-160320-10; 3 more
- bmp1a (bone morphogenetic protein 1a): (morphology) bmp1a<sa2416/sa2416> ZDB-PUB-180808-7
- rabl3 (RAB, member of RAS oncogene family-like 3): (decreased thickness) rabl3<zf3183/zf3183> ZDB-PUB-190814-13
- ahr2 (aryl hydrocarbon receptor 2): (ventral region decreased width) ahr2<uab147/uab147> (AB) ZDB-PUB-190326-12
- fgfr3 (fibroblast growth factor receptor 3): (deformed) fgfr3<zf3389/zf3389> (AB) ZDB-PUB-200710-20; (domed) fgfr3<zf3389/zf3389> (AB) ZDB-PUB-200710-20; (deformed) fgfr3<zf3388/zf3388> (AB) ZDB-PUB-200710-20; 1 more
- lrp5 (low density lipoprotein receptor-related protein 5): (decreased mass density) lrp5<biu102/biu102> (AB) ZDB-PUB-220921-10; (bone mineralization decreased process quality) lrp5<biu102/biu102> (AB) ZDB-PUB-220921-10
- zic1 (zic family member 1 (odd-paired homolog, Drosophila)): (has extra parts of type fibrous joint) zf132Tg + CRISPR10-zic1 + CRISPR2-zic1 + CRISPR9-zic1 ZDB-PUB-230705-35; (open) zf132Tg + CRISPR10-zic1 + CRISPR2-zic1 + CRISPR9-zic1 ZDB-PUB-230705-35; (morphology) zf132Tg + CRISPR10-zic1 + CRISPR2-zic1 + CRISPR9-zic1 ZDB-PUB-230705-35
- col1a1a (collagen, type I, alpha 1a): (decreased thickness) col1a1a<dmh13/+> ZDB-PUB-180808-7; (morphology) col1a1a<dmh13/+> ZDB-PUB-180808-7
- ocrl (OCRL inositol polyphosphate-5-phosphatase): (anterior region flattened) AB/TL + MO3-ocrl ZDB-PUB-120111-34
- msmo1 (methylsterol monooxygenase 1): (decreased amount) msmo1<nu7/nu7> ZDB-PUB-200521-6
- fgf20a (fibroblast growth factor 20a): (malformed) fgf20a<zp3/zp3> (AB) ZDB-PUB-140102-8; (bone resorption increased occurrence) fgf20a<zp3/zp3> (AB) ZDB-PUB-140102-8
- col1a2 (collagen, type I, alpha 2): (decreased thickness) col1a2<dmh15/+> ZDB-PUB-180808-7
- shox (shox homeobox): (bone mineralization decreased process quality) WT + MO1-shox ZDB-PUB-141209-13
- casr (calcium sensing receptor): (dorso-ventrally flattened) WT + MO1-casr ZDB-PUB-130825-2

Further genes annotated to more specific terms (3):
- cyp26b1 (cytochrome P450 family 26 subfamily B member 1)
- trpm7 (transient receptor potential cation channel, subfamily M, member 7)
- unm_t31259

Phenotype: cranial vault
Anatomical cluster of skeletal elements that forms the roof over the brain.
Identifier: ZFA:0005606
Synonyms: calvaria; calvarium
Parent terms: is a anatomical cluster; part of neurocranium
Child terms with annotated genes: parietal bone (4); frontal bone (5); inter-frontal joint (2); inter-parietal joint (1); frontal-parietal joint (1)
